Organism: Rattus norvegicus
Source: miEAA, miRBase Seed family mature

microRNAs (1):
rno-miR-196a-3p

microRNA set: CGGCAAC
